Signature: Leukemia_Alcalay05_160genes
Species: Homo sapiens
Database: GeneSigDB
Description: Table S3. Predictor genes identified with SAM
Tissue: Leukemia
Study organism: Human
Platform: affy_U133A
Source paper: PMID 15831697, TableS31

Genes (135):
- ABCB1 (ATP binding cassette subfamily B member 1)
- AC004381.6
- AC026703.1
- ACAT1 (acetyl-CoA acetyltransferase 1)
- ADAM17 (ADAM metallopeptidase domain 17)
- ADISSP (adipose secreted signaling protein)
- ANK1 (ankyrin 1)
- APP (amyloid beta precursor protein)
- ARHGAP22 (Rho GTPase activating protein 22)
- ARL2 (ARF like GTPase 2)
- ASB9 (ankyrin repeat and SOCS box containing 9)
- ATP10A (ATPase phospholipid transporting 10A (putative))
- B4GALT6 (beta-1,4-galactosyltransferase 6)
- BAALC (BAALC binder of MAP3K1 and KLF4)
- BANK1 (B cell scaffold protein with ankyrin repeats 1)
- BEX3 (brain expressed X-linked 3)
- BIK (BCL2 interacting killer)
- BIRC5 (baculoviral IAP repeat containing 5)
- BPGM (bisphosphoglycerate mutase)
- CBR3 (carbonyl reductase 3)
- CCNA2 (cyclin A2)
- CCNB2 (cyclin B2)
- CD200 (CD200 molecule)
- CD34 (CD34 molecule)
- CD38 (CD38 molecule)
- CD48 (CD48 molecule)
- CD7 (CD7 molecule)
- CDC20 (cell division cycle 20)
- CDC25C (cell division cycle 25C)
- CDKN2C (cyclin dependent kinase inhibitor 2C)
- CFD (complement factor D)
- COL4A5 (collagen type IV alpha 5 chain)
- CPA3 (carboxypeptidase A3)
- CSGALNACT1 (chondroitin sulfate N-acetylgalactosaminyltransferase 1)
- CYTL1 (cytokine like 1)
- DCN (decorin)
- DEPTOR (DEP domain containing MTOR interacting protein)
- DHRS3 (dehydrogenase/reductase 3)
- DNAJC1 (DnaJ heat shock protein family (Hsp40) member C1)
- DSC2 (desmocollin 2)
- ENDOD1 (endonuclease domain containing 1)
- EVL (Enah/Vasp-like)
- FBLN5 (fibulin 5)
- FECH (ferrochelatase)
- FKBP1B (FKBP prolyl isomerase 1B)
- GALC (galactosylceramidase)
- GATM (glycine amidinotransferase)
- GNG7 (G protein subunit gamma 7)
- GPA33 (glycoprotein A33)
- GRM3 (glutamate metabotropic receptor 3)
- GYPA (glycophorin A (MNS blood group))
- GYPC (glycophorin C (Gerbich blood group))
- H2AC19 (H2A clustered histone 19)
- HERC5 (HECT and RLD domain containing E3 ubiquitin protein ligase 5)
- HGF (hepatocyte growth factor)
- HLA-DPA1 (major histocompatibility complex, class II, DP alpha 1)
- HLA-DQA2 (major histocompatibility complex, class II, DQ alpha 2)
- HLA-DRB6 (major histocompatibility complex, class II, DR beta 6 (pseudogene))
- HOMER2 (homer scaffold protein 2)
- HOXA10 (homeobox A10)
- HOXA4 (homeobox A4)
- HOXA5 (homeobox A5)
- HOXA6 (homeobox A6)
- HOXA7 (homeobox A7)
- HOXB2 (homeobox B2)
- HOXB5 (homeobox B5)
- HOXB6 (homeobox B6)
- HOXB9 (homeobox B9)
- HPGDS (hematopoietic prostaglandin D synthase)
- ICAM4 (intercellular adhesion molecule 4 (Landsteiner-Wiener blood group))
- IFITM1 (interferon induced transmembrane protein 1)
- IGFBP7 (insulin like growth factor binding protein 7)
- IL2RG (interleukin 2 receptor subunit gamma)
- INPP4B (inositol polyphosphate-4-phosphatase type II B)
- ITM2A (integral membrane protein 2A)
- ITM2C (integral membrane protein 2C)
- KIF17 (kinesin family member 17)
- LDLRAD4 (low density lipoprotein receptor class A domain containing 4)
- LHX6 (LIM homeobox 6)
- LY9 (lymphocyte antigen 9)
- MAN1A1 (mannosidase alpha class 1A member 1)
- MEIS1 (Meis homeobox 1)
- MEST (mesoderm specific transcript)
- MLLT3 (MLLT3 super elongation complex subunit)
- MN1 (MN1 proto-oncogene, transcriptional regulator)
- MREG (melanoregulin)
- NAXD (NAD(P)HX dehydratase)
- NPR3 (natriuretic peptide receptor 3)
- OTULINL (OTU deubiquitinase with linear linkage specificity like)
- P2RX5 (purinergic receptor P2X 5)
- PALM2AKAP2 (PALM2 and AKAP2 fusion)
- PBX3 (PBX homeobox 3)
- PIP5K1B (phosphatidylinositol-4-phosphate 5-kinase type 1 beta)
- PLK1 (polo like kinase 1)
- PMAIP1 (phorbol-12-myristate-13-acetate-induced protein 1)
- POLE (DNA polymerase epsilon, catalytic subunit)
- POU4F1 (POU class 4 homeobox 1)
- PPP1R26 (protein phosphatase 1 regulatory subunit 26)
- PRG3 (proteoglycan 3, pro eosinophil major basic protein 2)
- PROM1 (prominin 1)
- RAB13 (RAB13, member RAS oncogene family)
- RAMP1 (receptor activity modifying protein 1)
- RASGRP3 (RAS guanyl releasing protein 3)
- RETREG1 (reticulophagy regulator 1)
- RP1-170O19.21
- RPS3 (ribosomal protein S3)
- RPS6KA2 (ribosomal protein S6 kinase A2)
- RRM2 (ribonucleotide reductase regulatory subunit M2)
- RSAD2 (radical S-adenosyl methionine domain containing 2)
- S100B (S100 calcium binding protein B)
- SERPINF1 (serpin family F member 1)
- SIDT1 (SID1 transmembrane family member 1)
- SLC6A8 (solute carrier family 6 member 8)
- SLCO3A1 (solute carrier organic anion transporter family member 3A1)
- SMAGP (small cell adhesion glycoprotein)
- SNCA (synuclein alpha)
- SNX10 (sorting nexin 10)
- SORL1 (sortilin related receptor 1)
- STAP1 (signal transducing adaptor family member 1)
- STK32B (serine/threonine kinase 32B)
- TCEAL9 (transcription elongation factor A like 9)
- TESC (tescalcin)
- TMCC2 (transmembrane and coiled-coil domain family 2)
- TRH (thyrotropin releasing hormone)
- TRIB2 (tribbles pseudokinase 2)
- TSPAN13 (tetraspanin 13)
- TSPAN7 (tetraspanin 7)
- UBE2C (ubiquitin conjugating enzyme E2 C)
- URGCP (upregulator of cell proliferation)
- USP13 (ubiquitin specific peptidase 13)
- VPREB1 (V-set pre-B cell surrogate light chain 1)
- WDR62 (WD repeat domain 62)
- XK (X-linked Kx blood group antigen, Kell and VPS13A binding protein)
- ZFHX3 (zinc finger homeobox 3)
- ZNF250 (zinc finger protein 250)
